# positive regulation of clathrin coat assembly

Organism: Homo sapiens
Source: Gene Ontology annotations
Aspect: biological process
Evidence codes: IEA electronic annotation

Any process that activates or increases the frequency, rate or extent of clathrin coat assembly.

Genes annotated directly (1):
- HIP1R (huntingtin interacting protein 1 related): involved in, IEA

Identifier: GO:1905445
Synonyms: positive regulation of clathrin cage assembly; up regulation of clathrin cage assembly; up regulation of clathrin coat assembly; up-regulation of clathrin cage assembly; up-regulation of clathrin coat assembly; upregulation of clathrin cage assembly
Parent terms: is a positive regulation of protein-containing complex assembly; is a regulation of clathrin coat assembly
Regulates: positively regulates clathrin coat assembly
